Organism: Xenopus tropicalis
Source: Alliance of Genome Resources disease annotations
Evidence codes: IEA electronic annotation

Associated genes (2):
- tnf (tumor necrosis factor): marker via orthology, IEA based on Tnf (Rno)
- tnfrsf1a (TNF receptor superfamily member 1A): marker via orthology, IEA based on Tnfrsf1a (Rno)

Disease: root resorption
Resorption in which cementum or dentin is lost from the root of a tooth owing to cementoclastic or osteoclastic activity in conditions such as trauma of occlusion or neoplasms. (Dorland, 27th ed)
Identifier: DOID:14550
Parent terms: is a tooth resorption
